Organism: Homo sapiens
Source: Harmonizome dataset PFOCR Pathway Figure Associations 2024
Set type: pathway
Association: protein-pathway associations extracted from figures in published literature
Measurement: association by literature curation

Genes (7):
ATF2 GRB2 PDK1 PTEN SOS1 SRC STAT3

Set: PMC2254585__F5
In silico knockout of PLCG1 in the HGF stimulated signalling network (Pathway Figure Optical Character Recognition, )
Study: PMC2254585
Link: https://pfocr.wikipathways.org/figures/PMC2254585__F5.html
